Organism: Homo sapiens
Source: miEAA, NPInter mature

microRNAs (38):
hsa-miR-519c-3p, hsa-miR-298, hsa-miR-1225-3p, hsa-miR-299-3p, hsa-miR-320c, hsa-miR-1324, hsa-miR-1237-3p, hsa-miR-449b-3p, hsa-miR-518f-3p, hsa-miR-449c-3p, hsa-miR-4277, hsa-miR-20a-3p, hsa-miR-92a-2-5p, hsa-miR-518c-3p, hsa-miR-320a-3p, hsa-miR-593-3p, hsa-miR-93-3p, hsa-miR-518d-3p, hsa-miR-128-3p, hsa-miR-3202, hsa-miR-9-3p, hsa-miR-34c-3p, hsa-miR-320b, hsa-miR-4302, hsa-miR-519b-3p,
hsa-miR-1290, hsa-miR-573, hsa-miR-320d, hsa-miR-627-5p, hsa-miR-149-3p, hsa-miR-34b-3p, hsa-miR-1321, hsa-miR-34a-3p, hsa-miR-124-3p, hsa-miR-449a, hsa-miR-922, hsa-miR-18a-3p, hsa-miR-526b-3p

microRNA set: ANGEL1
